Set: gas6
Organism: Homo sapiens
Source: Harmonizome dataset GeneRIF Biological Term Annotations
Set type: biological term
Association: gene-biological term associations from literature-supported statements describing functions of genes
Measurement: association by literature curation
growth arrest-specific 6. This gene encodes a gamma-carboxyglutamic acid (Gla)-containing protein thought to be involved in the stimulation of cell proliferation. This gene is frequently overexpressed in many cancers and has been implicated as an adverse prognostic marker. Elevated protein levels are additionally associated with a variety of disease states, including venous thromboembolic disease, systemic lupus erythematosus, chronic renal failure, and preeclampsia. [provided by RefSeq, Aug 2014] (NCBI Entrez Gene Database, 2621)

Genes (18):
TYRO3 BDNF IL6 THBD HIF1A IL1B MERTK AR GSK3B KITLG TNF GAS6 KDR C3 CFH SNAI2 AXL HTRA1
